Organism: Mus musculus
Source: miEAA, GO Annotations indirect mature

microRNAs (2):
mmu-miR-190a-5p, mmu-miR-30e-5p

microRNA set: neurotransmitter receptor cycle (GO:0099627)
